Organism: Homo sapiens
Source: Gene Ontology annotations
Aspect: biological process
Evidence codes: IMP mutant phenotype

Genes annotated directly (1):
- BCOR (BCL6 corepressor): involved in, IMP PMID:17517692

Further genes annotated to more specific terms (1):
SHH

GO term: specification of axis polarity
The pattern specification process in which the polarity of a body or organ axis is established and maintained.
Identifier: GO:0065001
Parent terms: is a pattern specification process; part of axis specification
Child terms with annotated genes: polarity specification of anterior/posterior axis (1)
